# Single ventricular heart

Organism: Homo sapiens
Source: Enrichr library Rare Diseases AutoRIF Gene Lists
Set type: genes associated with a disease
Resource: https://amp.pharm.mssm.edu/geneshot/

Genes (114):
TES AGA MYBPC3 EFS TTN LGALS3 IDE SCD KY MYH7 KCNQ1 ACR ACE APCS MPI TNNT2 BAX SRI INA IK CA2 PKP2 EPO CASQ2 TLE5
CAV1 NOS3 KCNE1 HGF APC BID CFD COIL CRP DSE MVD PDF TTR RHO STS CAD CCS LMNA PAH MSC CD34 RYR2 ATP2A2 POLE HP
RYR3 MVP AGT EGFR TGFB1 ADRB1 MCC KCNH2 ERAS ERBB2 NOS1AP LPA GLS TF BAD MAG RYR1 RAN HCN4 TBX5 KCNJ2 SCN5A SMS MMP2 UBC
NODAL PLN ICAM1 CCL2 VEGFA PVR CIC GAN HBA1 IL6 PSD TNF IL10 MARCO NMS TG DBP DMD CYP11B2 ATM VIP ANG TTPA NKX2-5 BCL2
REN NAV1 GAL CASP3 ARC ADRB2 GMPS BAG3 PGF KIT GATA4 AGTR2 PTS EMB
